regulation of hematopoietic stem cell proliferation
Gallus gallus, Gene Ontology annotations

Any process that modulates the frequency, rate or extent of hematopoietic stem cell proliferation.

Identifier: GO:1902033
Synonyms: regulation of hemopoietic stem cell proliferation
Parent terms: is a regulation of stem cell proliferation
Regulates: regulates hematopoietic stem cell proliferation
Child terms with annotated genes: positive regulation of hematopoietic stem cell proliferation (2)
Aspect: biological process
Evidence codes: IEA electronic annotation

Genes annotated directly (1):
- EIF2AK2 (eukaryotic translation initiation factor 2 alpha kinase 2): involved in, IEA

Further genes annotated to more specific terms (2):
- KAT7 (lysine acetyltransferase 7)
- THPO (thrombopoietin)
